Yellow fever virus isolate Angola/14FA/1971: curated Gene Ontology annotations
Source: UniProt-GOA
Evidence codes: ISS sequence or structural similarity

extracellular region (cellular component, GO:0005576)
- Q1X881 (Genome polyprotein): located in, ISS

host cell cytoplasm (cellular component, GO:0030430)
- Q1X881: located in, ISS

host cell endoplasmic reticulum membrane (cellular component, GO:0044167)
- Q1X881: located in, ISS

host cell nucleus (cellular component, GO:0042025)
- Q1X881: located in, ISS

virion membrane (cellular component, GO:0055036)
- Q1X881: located in, ISS
